GO term: protein C inhibitor-plasma kallikrein complex
Species: Rattus norvegicus
Database: Gene Ontology annotations
Description: A heterodimeric protein complex that contains protein C inhibitor (SERPINA5) and plasma kallikrein (KLK1B); formation of the complex inhibits the serine protease activity of plasma kallikrein.
Identifier: GO:0036030
Synonyms: PCI-plasma kallikrein complex; plasma serine protease inhibitor-plasma kallikrein complex; protein C inhibitor-KLKB1 complex; serpin A5-plasma kallikrein complex; SERPINA5-plasma kallikrein complex
Parent terms: is a serine protease inhibitor complex
Aspect: cellular component
Evidence codes: ISO sequence orthology

Genes annotated directly (1):
- Serpina5 (serpin family A member 5): part of, ISO
